# PMC9532579-DataSheet1.xlsx-Table S2-FGFR3 FGFR3

Organism: Homo sapiens
Source: Enrichr library Rummagene kinases
Set type: gene sets mined from supplementary tables of open-access papers
Resource: https://rummagene.com/

Genes (10):
- FIP1L1 (factor interacting with PAPOLA and CPSF1)
- FLI1 (Fli-1 proto-oncogene, ETS transcription factor)
- FOXO1 (forkhead box O1)
- FUS (FUS DNA/RNA binding protein)
- GLIS2 (GLIS family zinc finger 2)
- JAK2 (Janus kinase 2)
- JAZF1 (JAZF zinc finger 1)
- KIF5B (kinesin family member 5B)
- KMT2A (lysine methyltransferase 2A)
- LPP (LIM domain containing preferred translocation partner in lipoma)

Study: PMC9532579
